Relations of Homo sapiens SPAG11B in curated interaction databases, through Pathway Commons

SPAG11B interacts with SRPK1 (IntAct) [PMID 23602568]; TTC23 (IntAct/BioGRID) [PMID 32296183]; UBQLN2 (IntAct/BioGRID) [PMID 32296183].